Gene set: TCF3 (part 3 of 4)
Species: Homo sapiens
Database: Harmonizome dataset ENCODE Transcription Factor Targets
Description: transcription factor 3. This gene encodes a member of the E protein (class I) family of helix-loop-helix transcription factors. E proteins activate transcription by binding to regulatory E-box sequences on target genes as heterodimers or homodimers, and are inhibited by heterodimerization with inhibitor of DNA-binding (class IV) helix-loop-helix proteins. E proteins play a critical role in lymphopoiesis, and the encoded protein is required for B and T lymphocyte development. Deletion of this gene or diminished activity of the encoded protein may play a role in lymphoid malignancies. This gene is also involved in several chromosomal translocations that are associated with lymphoid malignancies including pre-B-cell acute lymphoblastic leukemia (t(1;19), with PBX1), childhood leukemia (t(19;19), with TFPT) and acute leukemia (t(12;19), with ZNF384). Alternatively spliced transcript variants encoding multiple isoforms have been observed for this gene, and a pseudogene of this gene is located on the short arm of chromosome 9. [provided by RefSeq, Sep 2011] (NCBI Entrez Gene Database, 6929)
Link: http://www.ncbi.nlm.nih.gov/gene/6929
Set type: transcription factor
Association: target gene-transcription factor associations by binding of transcription factor near transcription start site of gene
Measurement: transcription factor DNA-binding by ChIP-seq

Genes, continued:
MIR567, MIR589, MIR602, MIR612, MIR623, MIR636, MIR638, MIR639, MIR647, MIR659, MIR663A, MIR663B, MIR671, MIR708, MIR718, MIR760, MIR762, MIR766, MIR92B, MIR941-1, MIR941-2, MIR941-3, MIR941-4, MIRLET7I, MIS12,
MIS18A, MIS18BP1, MISO1, MITD1, MIX23, MIXL1, MKI67, MKKS, MKLN1, MKNK1, MKNK2, MKRN2, MKS1, MLEC, MLF2, MLH1, MLKL, MLLT1, MLLT10, MLLT11, MLLT6, MLNR, MLST8, MLX, MLXIP,
MLYCD, MMAA, MMAB, MMADHC, MMD, MMP23A, MMP23B, MMP25, MMP28, MMS19, MMUT, MNAT1, MND1, MNMIP1, MNS1, MNT, MNX1, MOAP1, MOB1A, MOB2, MOB3A, MOB3B, MOB4, MOCS2, MOCS3,
MOGS, MON1A, MON1B, MON2, MORC2, MORC3, MORC4, MORF4L1, MORF4L2, MORN1, MORN2, MOSPD1, MOSPD3, MOV10, MOXD1, MPC1, MPC2, MPDU1, MPG, MPHOSPH10, MPHOSPH6, MPHOSPH8, MPI, MPLKIP, MPND,
MPP4, MPPE1, MPRIP, MPST, MPV17, MPZL1, MPZL3, MREG, MRFAP1, MRFAP1L1, MRGBP, MRGPRE, MRI1, MRM1, MRM2, MRM3, MRNIP, MROH1, MROH8, MRPL10, MRPL11, MRPL12, MRPL13, MRPL15, MRPL16,
MRPL17, MRPL18, MRPL19, MRPL2, MRPL20, MRPL21, MRPL22, MRPL23, MRPL24, MRPL27, MRPL3, MRPL30, MRPL32, MRPL33, MRPL34, MRPL36, MRPL38, MRPL39, MRPL4, MRPL40, MRPL41, MRPL43, MRPL44, MRPL45, MRPL45P2,
MRPL46, MRPL48, MRPL49, MRPL51, MRPL52, MRPL53, MRPL54, MRPL55, MRPL57, MRPL58, MRPL9, MRPS11, MRPS14, MRPS15, MRPS17, MRPS18A, MRPS18C, MRPS2, MRPS23, MRPS24, MRPS25, MRPS26, MRPS28, MRPS30, MRPS31,
MRPS33, MRPS34, MRPS35, MRPS5, MRPS6, MRPS7, MRRF, MRTFA, MRTFB, MRTO4, MS4A1, MS4A10, MS4A7, MSANTD2, MSANTD3, MSANTD4, MSC, MSGN1, MSH2, MSH3, MSH4, MSH6, MSI2, MSL1, MSL2,
MSMO1, MSN, MSRA, MSRB2, MST1, MST1P2, MST1R, MSTO1, MSTO2P, MSX1, MT2A, MTA2, MTA3, MTAP, MTBP, MTCH1, MTCH2, MTCL1, MTCL2, MTCP1, MTDH, MTERF3, MTERF4, MTF1, MTF2,
MTFP1, MTFR1L, MTFR2, MTG1, MTG2, MTHFD1, MTHFD1L, MTHFD2, MTHFD2L, MTHFR, MTHFS, MTHFSD, MTIF2, MTIF3, MTMR1, MTMR10, MTMR12, MTMR14, MTMR2, MTMR3, MTMR4, MTMR6, MTMR9, MTMR9LP, MTNAP1,
MTOR, MTR, MTRES1, MTREX, MTRF1L, MTRFR, MTRNR2L1, MTRNR2L10, MTRNR2L2, MTRNR2L3, MTRNR2L6, MTRNR2L8, MTRR, MTSS1, MTSS2, MTTP, MTUS1, MTX1, MTX2, MUC1, MUM1, MUS81, MUSK, MUSTN1, MUTYH,
MVB12A, MVD, MVK, MVP, MX2, MXD1, MXD3, MXD4, MXRA7, MYADM, MYB, MYBBP1A, MYBL1, MYBL2, MYBPC2, MYBPH, MYC, MYCBP, MYCBP2, MYCBPAP, MYCL, MYD88, MYDGF, MYEF2, MYEOV,
MYG1, MYH10, MYH3, MYH7B, MYH9, MYL11, MYL12A, MYL12B, MYL5, MYL6, MYL6B, MYL9, MYLIP, MYLK-AS1, MYMK, MYNN, MYO10, MYO15B, MYO18A, MYO19, MYO1D, MYO1E, MYO1G, MYO5A, MYO5B,
MYO5C, MYO6, MYO7A, MYO9A, MYO9B, MYOD1, MYOF, MYOM2, MYOM3, MYORG, MYPN, MYSM1, MZB1, MZF1, MZT1, MZT2A, MZT2B, N4BP1, N4BP2, N4BP2L1, N4BP3, NAA15, NAA16, NAA20, NAA25,
NAA30, NAA35, NAA38, NAA40, NAA50, NAA80, NAB1, NAB2, NABP1, NABP2, NACA, NACC1, NACC2, NADK, NADK2, NAE1, NAGA, NAGK, NAGLU, NAGPA, NAIF1, NAIP, NAMPT, NANOS1, NANP,
NANS, NAP1L1, NAP1L4, NAPA, NAPB, NAPEPLD, NAPRT, NAPSA, NAPSB, NARF, NARS1, NARS2, NASP, NAT10, NAT14, NAT9, NAXD, NAXE, NBEA, NBEAL1, NBEAL2, NBN, NBPF1, NBPF10, NBPF11,
NBPF15, NBPF3, NBPF9, NBR1, NCAM1, NCAPD2, NCAPD3, NCAPG, NCAPG2, NCAPH, NCAPH2, NCBP1, NCBP2, NCBP3, NCDN, NCEH1, NCF1, NCF1B, NCF1C, NCF2, NCF4, NCK1, NCK2, NCKAP1, NCKAP5L,
NCKIPSD, NCLN, NCOA1, NCOA2, NCOA3, NCOA5, NCOA6, NCOA7, NCOR1, NCOR2, NCR2, NCRUPAR, NCSTN, NDC1, NDC80, NDEL1, NDFIP1, NDFIP2, NDOR1, NDRG1, NDST2, NDUFA1, NDUFA10, NDUFA11, NDUFA12,
NDUFA13, NDUFA3, NDUFA6, NDUFA7, NDUFA9, NDUFAB1, NDUFAF1, NDUFAF3, NDUFAF4, NDUFAF5, NDUFAF6, NDUFAF7, NDUFAF8, NDUFB1, NDUFB10, NDUFB11, NDUFB2, NDUFB6, NDUFB7, NDUFB9, NDUFC1, NDUFS3, NDUFS5, NDUFS6, NDUFS7,
NDUFV1, NDUFV2, NDUFV3, NEAT1, NECAP1, NECAP2, NECTIN1, NECTIN2, NEDD1, NEDD4, NEDD4L, NEDD9, NEIL1, NEIL2, NEK11, NEK2, NEK4, NEK7, NEK8, NEK9, NELFA, NELFB, NELFCD, NEMF, NEMP2,
NENF, NES, NETO2, NEU1, NEU3, NEURL1, NEURL2, NEURL3, NEUROG3, NEXMIF, NEXN, NF2, NFAT5, NFATC2IP, NFATC3, NFATC4, NFE2L1, NFE2L2, NFE2L3, NFIC, NFIL3, NFKB1, NFKB2, NFKBIA, NFKBIB,
NFKBID, NFKBIE, NFKBIL1, NFKBIZ, NFRKB, NFS1, NFU1, NFX1, NFYA, NFYB, NFYC, NGFR, NGLY1, NGRN, NHERF1, NHLRC1, NHLRC2, NHLRC3, NHLRC4, NHSL1-AS1, NIBAN1, NIBAN2, NIBAN3, NID1, NIF3L1,
NIN, NINJ1, NIP7, NIPA1, NIPA2, NIPAL1, NIPAL2, NIPAL3, NIPBL, NIPSNAP1, NIPSNAP2, NIPSNAP3A, NISCH, NIT2, NKAIN1, NKG7, NKIRAS1, NKIRAS2, NKRF, NKTR, NLE1, NLN, NLRC3, NLRX1, NMB,
NMD3, NME1, NME1-NME2, NME2, NME3, NME6, NME7, NMI, NMNAT1, NMNAT3, NMRAL1, NMRK1, NMT2, NMU, NNT, NOA1, NOB1, NOC2L, NOC3L, NOC4L, NOCT, NOD1, NOG, NOL10, NOL11,
NOL12, NOL3, NOL4, NOL6, NOL7, NOL8, NOL9, NOLC1, NOM1, NOMO1, NOMO2, NOMO3, NOP14, NOP14-AS1, NOP16, NOP2, NOP53, NOP56, NOP58, NOP9, NOPCHAP1, NOSIP, NOTCH1, NOTCH2, NOTCH2NLA,
NOTUM, NOVA2, NOXA1, NPAS4, NPAT, NPC1, NPEPPS, NPHP3, NPHP3-ACAD11, NPHP3-AS1, NPHP4, NPIPB3, NPL, NPLOC4, NPM1, NPM2, NPM3, NPNT, NPPB, NPPC, NPR1, NPRL2, NPRL3, NPTXR, NQO2,
NR1D1, NR1D2, NR1H3, NR2C1, NR2C2, NR2F6, NR3C1, NR3C2, NR4A1, NR4A2, NR4A3, NR6A1, NRARP, NRAS, NRBF2, NRBP1, NRCAM, NRDC, NREP, NRF1, NRG2, NRN1L, NRROS, NSA2, NSD1,
NSD2, NSD3, NSF, NSFL1C, NSG2, NSL1, NSMAF, NSMCE1, NSMCE2, NSMCE3, NSMCE4A, NSMF, NSRP1, NSUN2, NSUN3, NSUN5, NSUN5P1, NSUN5P2, NT5C, NT5C2, NT5C3A, NT5C3B, NT5DC1, NT5DC2, NT5DC3,
NT5E, NTAN1, NTAQ1, NTHL1, NTMT1, NTN1, NTRK1, NTRK2, NUAK1, NUB1, NUBP1, NUBP2, NUBPL, NUCKS1, NUCLEOLIN, NUDC, NUDCD1, NUDCD2, NUDCD3, NUDT1, NUDT14, NUDT15, NUDT16, NUDT16L1, NUDT17,
NUDT18, NUDT19, NUDT22, NUDT3, NUDT4, NUDT4B, NUDT5, NUDT7, NUDT8, NUDT9, NUF2, NUFIP1, NUFIP2, NUMB, NUMBL, NUP107, NUP133, NUP153, NUP155, NUP160, NUP188, NUP205, NUP210, NUP214, NUP35,
NUP37, NUP42, NUP50, NUP54, NUP58, NUP62, NUP85, NUP88, NUP98, NUS1, NUSAP1, NUTF2, NUTM2F, NUTM2G, NVL, NWD1, NXF1, NXN, NXPE3, NXPH3, NXPH4, NXT1, NYAP1, NYX, OAF,
OARD1, OAS1, OAS2, OAS3, OASL, OAT, OAZ1, OAZ2, OAZ3, OBI1, OBSL1, OCEL1, OCIAD1, OCIAD2, OCLN, ODAD1, ODAD4, ODC1, ODF2, ODR4, OFD1, OGDH, OGFOD2, OGFOD3, OGFR,
OGFRL1, OGG1, OGT, OIP5, OIP5-AS1, OLA1, OLMALINC, OMA1, ONECUT3, OPA1, OPN3, OPRL1, OPTN, OR2L13, OR2T2, OR2T35, OR4F16, OR4F21, OR4F29, OR4F3, OR4S1, OR7E12P, OR7E37P, OR7E91P, ORAI1,
ORAI2, ORAI3, ORC2, ORC3, ORC5, ORC6, ORMDL1, ORMDL3, OS9, OSBP, OSBP2, OSBPL11, OSBPL2, OSBPL3, OSBPL5, OSBPL7, OSBPL8, OSCP1, OSER1, OSGIN1, OSGIN2, OSM, OSR2, OST4, OSTF1,
OSTM1, OTOA, OTOP2, OTUB1, OTUD1, OTUD4, OTUD5, OTUD7B, OTULIN, OVCA2, OXCT1, OXCT2, OXLD1, OXSM, OXSR1, OXTR, P2RX1, P2RX4, P2RX5, P2RX5-TAX1BP3, P2RY1, P2RY11, P2RY2, P2RY8, P3H1,
P3H4, P4HA1, P4HA2, P4HA3, P4HB, P4HTM, PA2G4, PAAF1, PABIR2, PABPC1, PABPC1L, PABPC4, PACC1, PACS1, PACS2, PACSIN2, PADI3, PADI4, PADI6, PAF1, PAFAH1B1, PAFAH1B2, PAFAH1B3, PAFAH2, PAG1,
PAGR1, PAICS, PAIP1, PAIP2, PAK1, PAK1IP1, PAK2, PALB2, PALD1, PALM, PALM2AKAP2, PALS1, PALS2, PAN2, PAN3, PAN3-AS1, PANK1, PANK2, PANK3, PANK4, PANX1, PAOX, PAPOLA, PAPOLG, PAPSS1,
PAQR3, PAQR4, PAQR8, PARD3, PARD6A, PARD6B, PARG, PARK7, PARL, PARM1, PARN, PARP1, PARP10, PARP12, PARP14, PARP15, PARP16, PARP2, PARP3, PARP4, PARP6, PARP8, PARP9, PARPBP, PARS2,
PASK, PATJ, PATL1, PATZ1, PAWR, PAX5, PAXBP1, PAXBP1-AS1, PAXIP1, PAXX, PBLD, PBRM1, PBX2, PBX3, PBX4, PBXIP1, PC, PCARE, PCBD1, PCBD2, PCBP1, PCBP1-AS1, PCBP2, PCBP4, PCCA,
PCCB, PCDHA13, PCDHA2, PCDHA3, PCDHA5, PCDHA6, PCDHA7, PCDHB11, PCDHB14, PCDHB17P, PCDHB3, PCDHB9, PCDHGA10, PCDHGA11, PCDHGA3, PCDHGB7, PCED1A, PCF11, PCGF3, PCGF5, PCGF6, PCID2, PCIF1, PCK2, PCLAF,
PCM1, PCMT1, PCMTD1, PCNA, PCNA-AS1, PCNP, PCNT, PCNX1, PCNX2, PCNX4, PCOLCE, PCOTH, PCSK4, PCSK7, PCTP, PCYOX1, PCYOX1L, PCYT1A, PCYT2, PDAP1, PDCD1, PDCD10, PDCD11, PDCD1LG2, PDCD2,
PDCD2L, PDCD4, PDCD5, PDCD6, PDCD7, PDCL3, PDE12, PDE1B, PDE4A, PDE4DIP, PDE5A, PDE7A, PDE8A, PDE9A, PDF, PDGFB, PDGFC, PDHB, PDHX, PDIA3, PDIA4, PDIA5, PDIA6, PDIK1L, PDK1,
PDK3, PDLIM1, PDLIM2, PDLIM3, PDLIM4, PDLIM5, PDLIM7, PDP1, PDP2, PDPK1, PDPR, PDRG1, PDS5A, PDS5B, PDSS1, PDXDC1, PDXDC2P-NPIPB14P, PDXK, PDXP, PDZD11, PDZD7, PDZD8, PEAK1, PEAR1, PEBP1,
PECR, PEDS1, PEDS1-UBE2V1, PEG10, PELI1, PELP1, PEMT, PEPD, PER1, PER2, PER3, PES1, PET117, PEX1, PEX10, PEX11B, PEX11G, PEX12, PEX13, PEX14, PEX16, PEX2, PEX26, PEX3, PEX39,
PEX5, PEX5L, PEX6, PEX7, PFAS, PFDN4, PFKFB2, PFKFB3, PFKFB4, PFKL, PFKM, PFKP, PFN1, PFN1P2, PFN4, PGAM1, PGAM4, PGAM5, PGAP1, PGAP2, PGAP6, PGBD1, PGBD2, PGBD4, PGD,
PGGT1B, PGK1, PGLS, PGM1, PGM2, PGM2L1, PGM3, PGM5P2, PGP, PGPEP1, PGPEP1L, PGRMC1, PGRMC2, PGS1, PHACTR4, PHAF1, PHAX, PHB2, PHC3, PHETA1, PHETA2, PHF1, PHF10, PHF11, PHF12,
PHF13, PHF19, PHF20, PHF20L1, PHF21A, PHF23, PHF7, PHGDH, PHIP, PHKA1, PHKB, PHKG2, PHLDA1, PHLDA2, PHLDA3, PHLPP1, PHOSPHO1, PHOSPHO2, PHOSPHO2-KLHL23, PHPT1, PHRF1, PHTF1, PHTF2, PI4K2A, PI4K2B,
PI4KA, PI4KAP2, PI4KB, PIAS1, PIAS2, PIAS3, PIAS4, PIBF1, PICALM, PICK1, PIDD1, PIERCE1, PIEZO1, PIEZO2, PIF1, PIGA, PIGB, PIGC, PIGF, PIGG, PIGH, PIGL, PIGM, PIGN, PIGO,
PIGP, PIGT, PIGU, PIGV, PIGW, PIGX, PIGY, PIGZ, PIH1D1, PIK3AP1, PIK3CA, PIK3CD, PIK3CD-AS1, PIK3IP1, PIK3R1, PIK3R2, PIK3R3, PIK3R5, PIKFYVE, PILRB, PIM1, PIM2, PIM3, PIMREG, PIN1,
PINK1, PINX1, PIP4K2A, PIP4K2B, PIP4K2C, PIP4P1, PIP4P2, PIP5K1A, PIP5K1B, PISD, PITHD1, PITPNA, PITPNB, PITPNC1, PITPNM1, PITRM1, PITX3, PIWIL1, PJA2, PJVK, PKD1, PKD1P1, PKD2L2, PKDREJ, PKIA,
PKIG, PKM, PKMYT1, PKN1, PKN2, PKN3, PKNOX1, PKNOX2, PLA2G15, PLA2G2D, PLA2G4F, PLA2R1, PLAA, PLAAT3, PLAG1, PLAGL1, PLAGL2, PLBD2, PLCB1, PLCD3, PLCG1, PLCG2, PLCL2, PLCXD1, PLCXD2,
PLD1, PLD2, PLD3, PLD4, PLD6, PLEC, PLEK, PLEKHA1, PLEKHA2, PLEKHA7, PLEKHA8, PLEKHA8P1, PLEKHB1, PLEKHB2, PLEKHF1, PLEKHF2, PLEKHG1, PLEKHG2, PLEKHG4, PLEKHG7, PLEKHH3, PLEKHJ1, PLEKHM1P1, PLEKHM3, PLEKHO2,
PLGRKT, PLIN2, PLIN3, PLIN4, PLK2, PLK3, PLK4, PLLP, PLOD1, PLOD3, PLP2, PLPBP, PLPP1, PLPP5, PLPP6, PLPP7, PLRG1, PLSCR1, PLSCR3, PLXDC1, PLXNA1, PLXNA2, PLXNA3, PLXNB1, PLXNB2,
PLXNB3, PLXNC1, PM20D2, PMAIP1, PMEPA1, PMF1, PMF1-BGLAP, PMFBP1, PMM2, PMPCA, PMS1, PMS2, PMS2P1, PMS2P2, PMS2P3, PMS2P4, PMS2P5, PMVK, PNCK, PNISR, PNKP, PNMA1, PNMA6A, PNMA6B, PNMA8B,
PNN, PNO1, PNP, PNPLA2, PNPLA4, PNPLA6, PNPLA7, PNPLA8, PNPO, PNPT1, PNRC1, PNRC2, POC1A, POC1B, POC1B-GALNT4, POC5, PODXL, POFUT1, POFUT2, POFUT3, POFUT4, POGK, POGLUT1, POGLUT2, POGLUT3,
POLA1, POLA2, POLB, POLD1, POLD2, POLD4, POLDIP2, POLDIP3, POLE, POLE3, POLE4, POLG, POLG2, POLH, POLI, POLK, POLL, POLM, POLQ, POLR1A, POLR1B, POLR1C, POLR1D, POLR1E, POLR1F,
POLR1G, POLR2A, POLR2B, POLR2C, POLR2D, POLR2H, POLR2I, POLR2J, POLR2J2, POLR2J3, POLR2J4, POLR2K, POLR2L, POLR2M, POLR3B, POLR3C, POLR3D, POLR3E, POLR3G, POLR3H, POLR3K, POM121, POM121C, POM121L10P, POM121L1P,
POM121L4P, POM121L8P, POM121L9P, POMK, POMP, POMT1, POMT2, POMZP3, PON1, POP4, POP7, POPDC1, POPDC1-AS1, POPDC2, POR, POT1, POTEB, POTED, POTEE, POTEF, POTEG, POTEH, POTEKP, POTEM, POU2AF1,
POU2F1, POU2F2, POU3F1, POU4F1, POU4F2, POU4F3, POU5F1P4, POU6F1, PPA1, PPA2, PPAN, PPAN-P2RY11, PPARD, PPARGC1B, PPAT, PPCDC, PPCS, PPDPF, PPFIA1, PPFIA3, PPFIA4, PPFIBP1, PPFIBP2, PPHLN1, PPIA,
PPIB, PPID, PPIE, PPIF, PPIG, PPIH, PPIL2, PPIL3, PPIL4, PPIL6, PPIP5K1, PPM1A, PPM1B, PPM1D, PPM1F, PPM1G, PPM1H, PPM1J, PPM1K, PPM1L, PPM1M, PPM1N, PPOX, PPP1CA, PPP1CB,
PPP1CC, PPP1R12A, PPP1R12C, PPP1R13B, PPP1R13L, PPP1R14B, PPP1R15A, PPP1R15B, PPP1R16B, PPP1R18, PPP1R2, PPP1R21, PPP1R27, PPP1R35, PPP1R37, PPP1R3B, PPP1R3D, PPP1R3E, PPP1R3F, PPP1R7, PPP1R8, PPP1R9B, PPP2CA, PPP2R1A, PPP2R2A,
PPP2R3B, PPP2R3C, PPP2R5A, PPP2R5B, PPP2R5E, PPP3CA, PPP3CA-DT, PPP3CB, PPP3CC, PPP3R1, PPP4C, PPP4R1, PPP4R1L, PPP4R2, PPP4R3A, PPP4R3B, PPP6C, PPP6R1, PPP6R2, PPP6R3, PPRC1, PPT1, PPTC7, PPWD1, PRADC1,
PRAG1, PRAMEF15, PRAMEF9, PRC1, PRCC, PRCD, PRDM1, PRDM10, PRDM10-DT, PRDM15, PRDM2, PRDM4, PRDM9, PRDX1, PRDX2, PRDX5, PRDX6, PRELID1, PRELID3A, PRELID3B, PREP, PREPL, PREX1, PRH1-PRR4, PRICKLE1,
PRICKLE3, PRICKLE4, PRIMPOL, PRKAA1, PRKAB1, PRKAB2, PRKACA, PRKACB, PRKAG1, PRKAG3, PRKAR1A, PRKAR1B, PRKAR2A, PRKCB, PRKCD, PRKCE, PRKCH, PRKCI, PRKD2, PRKD3, PRKDC, PRKRA, PRKX, PRMT1, PRMT2,
PRMT2IP, PRMT3, PRMT5, PRMT6, PRMT7, PRMT9, PROB1, PRORP, PRORSD1P, PROSER1, PROX1, PRPF18, PRPF19, PRPF3, PRPF38B, PRPF39, PRPF4, PRPF40A, PRPF40B, PRPF6, PRPF8, PRPH, PRPS2, PRPSAP1, PRR12,
PRR13, PRR14, PRR14L, PRR18, PRR19, PRR20A, PRR20B, PRR20C, PRR20D, PRR20E, PRR29, PRR5, PRR7, PRRC1, PRRG2, PRRG4, PRRT2, PRRT3, PRRT4, PRSS12, PRSS27, PRTFDC1, PRTN3, PRUNE1, PRUNE2,
PRXL2B, PSAP, PSAT1, PSCA, PSD, PSD4, PSEN1, PSEN2, PSG5, PSG8, PSIP1, PSKH1, PSMA2, PSMA3, PSMA3-AS1, PSMA4, PSMA5, PSMA6, PSMA7, PSMB1, PSMB10, PSMB2, PSMB3, PSMB8, PSMC3,
PSMC3IP, PSMC4, PSMC5, PSMD11, PSMD12, PSMD13, PSMD14, PSMD2, PSMD3, PSMD4, PSMD5, PSMD6, PSMD7, PSMD8, PSMD9, PSME1, PSME2, PSME3, PSME3IP1, PSME4, PSMG1, PSMG2, PSMG3, PSMG4, PSORS1C2,
PSPC1, PSPH, PSPN, PSRC1, PSTK, PSTPIP1, PTAR1, PTBP1, PTBP3, PTCD1, PTCD3, PTCRA, PTDSS1, PTDSS2, PTEN, PTGES2, PTGES3, PTGIR, PTGR2, PTGR3, PTHLH, PTK2, PTK2B, PTK6, PTK7,
PTMA, PTMS, PTOV1, PTP4A1, PTP4A2, PTPA, PTPDC1, PTPMT1, PTPN1, PTPN11, PTPN12, PTPN2, PTPN21, PTPN22, PTPN23, PTPN4, PTPN6, PTPN7, PTPN9, PTPRCAP, PTPRE, PTPRJ, PTPRK, PTRH1, PTRH2,
PTRHD1, PTS, PTTG1IP, PUDP, PUF60, PUM1, PUM2, PUM3, PURA, PURB, PUS1, PUS10, PUS7, PUSL1, PVALB, PVRIG, PVT1, PWP1, PWP2, PWWP2A, PWWP2B, PXDN, PXK, PXMP2, PXMP4,
PXN, PXT1, PXYLP1, PYCARD, PYCR1, PYCR2, PYCR3, PYGB, PYGM, PYGO2, PYM1, PYROXD1, QDPR, QKI, QPCT, QPCTL, QPRT, QRFP, QRICH1, QSER1, QSOX1, QSOX2, QTGAL, QTMAN, QTRT1,
R3HCC1, R3HCC1L, R3HDM1, R3HDM4, R3HDML, RAB10, RAB11A, RAB11B, RAB11FIP1, RAB11FIP2, RAB11FIP3, RAB11FIP5, RAB12, RAB14, RAB18, RAB1A, RAB20, RAB21, RAB22A, RAB23, RAB24, RAB26, RAB27A, RAB29, RAB2A,
RAB2B, RAB30, RAB31, RAB32, RAB33A, RAB33B, RAB34, RAB35, RAB38, RAB39A, RAB39B, RAB3A, RAB3D, RAB3GAP1, RAB3GAP2, RAB3IP, RAB40C, RAB43, RAB44, RAB4A, RAB4B, RAB4B-EGLN2, RAB5A, RAB5B, RAB5IF,
RAB6A, RAB7A, RAB8A, RAB9A, RABAC1, RABEP1, RABEP2, RABEPK, RABGAP1, RABGAP1L, RABGEF1, RABGGTA, RABGGTB, RABIF, RABL2A, RABL2B, RABL3, RABL6, RAC1, RAC2, RAC3, RACGAP1, RACK1, RAD1, RAD17,
RAD23A, RAD23B, RAD50, RAD51, RAD51C, RAD51D, RAD51L3-RFFL, RAD52, RAD54L, RAD9A, RAD9B, RAET1K, RAF1, RAI1, RALA, RALB, RALBP1, RALGAPA1, RALGAPB, RALGDS, RALGPS1, RALGPS2, RALY, RAMAC, RAMP1,
RAN, RANBP1, RANBP10, RANBP2, RANBP6, RANBP9, RANGAP1, RANGRF, RAP1B, RAP1GDS1, RAP2A, RAP2B, RAP2C, RAPGEF1, RAPGEF3, RAPGEF5, RAPGEF6, RAPH1, RAPSN, RARA, RARG, RARRES1, RARRES2, RARS1, RARS2,
RASA1, RASA2, RASA3, RASA4, RASA4CP, RASAL1, RASAL2, RASAL3, RASGEF1A, RASGRF1, RASGRP1, RASGRP2, RASIP1, RASL11A, RASL11B, RASSF1, RASSF2, RASSF3, RASSF4, RASSF5, RASSF7, RAVER1, RB1, RB1CC1, RBAK,
RBAK-RBAKDN, RBBP4, RBBP5, RBBP6, RBBP7, RBBP8, RBCK1, RBFA, RBIS, RBKS, RBL1, RBL2, RBM10, RBM12, RBM12B, RBM12B-AS1, RBM14, RBM14-RBM4, RBM15, RBM15B, RBM17, RBM18, RBM20, RBM22, RBM24,
RBM25, RBM26, RBM26-AS1, RBM28, RBM3, RBM33, RBM34, RBM38, RBM39, RBM4, RBM42, RBM43, RBM45, RBM47, RBM48, RBM4B, RBM6, RBM7, RBM8A, RBMX, RBMXL1, RBP5, RBPJ, RBSN, RBX1,
RC3H2, RCAN1, RCBTB2, RCC1, RCC1L, RCC2, RCCD1, RCE1, RCHY1, RCL1, RCN1, RCN2, RCOR1, RCOR2, RCOR3, RCSD1, RDH10, RDH14, RDM1, RDX, REC8, RECQL4, REEP2, REEP3, REEP4,
REEP5, REEP6, REL, RELA, RELB, RELCH, RELL2, RELT, REPIN1, REPS1, RER1, RERE, RESF1, REST, RETREG1, RETREG2, RETREG3, RETSAT, REV1, REV3L, REX1BD, REXO1, REXO1L1P, REXO1L2P, REXO2,
REXO4, RFC1, RFC2, RFC4, RFC5, RFESD, RFFL, RFK, RFT1, RFTN1, RFWD3, RFX1, RFX3, RFX5, RFX7, RFXANK, RFXAP, RGCC, RGL2, RGMB, RGP1, RGPD2, RGPD5, RGPD6, RGPD8,
RGS1, RGS10, RGS11, RGS14, RGS16, RGS19, RGS2, RGS5, RGS6, RGS9, RGS9BP, RHBDD1, RHBDD2, RHBDD3, RHBDF2, RHBDL1, RHEB, RHEX, RHNO1, RHOA, RHOB, RHOBTB1, RHOBTB3, RHOC, RHOD,
RHOF, RHOG, RHOH, RHOJ, RHOQ, RHOT1, RHOT2, RHOU, RHPN1, RHPN1-AS1, RHPN2, RIBC1, RIC1, RIC8A, RICTOR, RIF1, RILP, RILPL1, RILPL2, RIMBP3, RIMBP3B, RIMBP3C, RIMKLA, RIMOC1, RIN1,
RIN3, RING1, RINL, RINT1, RIOK1, RIOK2, RIOK3, RIOX1, RIOX2, RIPK2, RIPOR1, RIT1, RITA1, RLF, RLIG1, RLIM, RLN1, RLN2, RMC1, RMDN1, RMDN3, RMI1, RMI2, RMND5A, RMND5B,
RMP64, RMRP, RNASE4, RNASE6, RNASEH1, RNASEH2A, RNASEH2B, RNASEH2C, RNASEK, RNASEK-C17orf49, RNASET2, RND1, RND3, RNF10, RNF103, RNF103-CHMP3, RNF11, RNF111, RNF113A, RNF114, RNF115, RNF121, RNF122, RNF123, RNF125,
RNF126, RNF126P1, RNF135, RNF138, RNF138P1, RNF139, RNF141, RNF145, RNF146, RNF149, RNF151, RNF166, RNF167, RNF168, RNF169, RNF170, RNF185, RNF186, RNF187, RNF19A, RNF19B, RNF2, RNF207, RNF213, RNF214,
RNF216, RNF216P1, RNF224, RNF25, RNF31, RNF32, RNF32-DT, RNF34, RNF38, RNF4, RNF40, RNF41, RNF44, RNF6, RNF7, RNFT2, RNH1, RNLS, RNPEP, RNPEPL1, RNPS1, RNU11, RNU12, RNU4ATAC, RNU6ATAC,
RO60, ROCK1, ROCK2, ROGDI, ROM1, ROMO1, ROR2, RORC, RP2, RP9, RP9P, RPA1, RPA2, RPA3, RPAIN, RPAP2, RPAP3, RPGRIP1L, RPIA, RPL10, RPL10A, RPL11, RPL12, RPL13, RPL13A,
RPL13AP5, RPL14, RPL15, RPL17, RPL17-C18orf32, RPL18, RPL18A, RPL19, RPL21, RPL21P28, RPL22, RPL22L1, RPL23, RPL23A, RPL23AP53, RPL23AP7, RPL24, RPL26, RPL27, RPL27A, RPL28, RPL29, RPL3, RPL30, RPL31,
RPL32, RPL32P3, RPL34, RPL35, RPL35A, RPL36, RPL36A, RPL36A-HNRNPH2, RPL36AL, RPL37, RPL37A, RPL38, RPL39, RPL39L, RPL4, RPL41, RPL5, RPL6, RPL7, RPL7A, RPL7L1, RPL8, RPL9, RPLP0, RPLP1,
RPLP2, RPN1, RPN2, RPP14, RPP25, RPP25L, RPP38, RPP38-DT, RPPH1, RPRD1A, RPRD2, RPS10, RPS10-NUDT3, RPS11, RPS12, RPS13, RPS14, RPS15, RPS15A, RPS16, RPS17, RPS19, RPS19BP1, RPS2, RPS20,
RPS21, RPS23, RPS24, RPS25, RPS26, RPS27, RPS27A, RPS27L, RPS28, RPS29, RPS2P32, RPS3, RPS3A, RPS4X, RPS5, RPS6, RPS6KA2, RPS6KA3, RPS6KA4, RPS6KA5, RPS6KB1, RPS6KB2, RPS6KC1, RPS7, RPS8,
RPS9, RPSA, RPUSD4, RRAGA, RRAGC, RRAGD, RRAS2, RRBP1, RREB1, RRM1, RRM2, RRM2B, RRN3, RRN3P1, RRN3P2, RRN3P3, RRP1, RRP15, RRP1B, RRP7A, RRP7BP, RRP8, RRP9, RRS1, RSAD1,
RSBN1, RSBN1L, RSF1, RSL1D1, RSPH10B, RSPH10B2, RSPH3, RSPRY1, RSRC2, RSRP1, RSU1, RTEL1, RTEL1-TNFRSF6B, RTF2, RTKN, RTL10, RTL8A, RTN2, RTN3, RTN4, RTRAF, RTTN, RUBCN, RUFY1, RUFY2,
RUFY4, RUMY1, RUMY2, RUMY4, RUNDC1, RUNDC3A, RUNX1, RUNX3, RUSC1, RUSC1-AS1, RUSF1, RUVBL2, RWDD1, RWDD2A, RWDD2B, RWDD3, RWDD4, RXFP4, RXYLT1, RYBP, RYR1, RYR3, S100A13, S100A2, S100A7A,
S100PBP, S1PR1, S1PR2, S1PR4, SAA1, SAA2, SAA2-SAA4, SAAL1, SAC3D1, SACK1D, SACK1G, SACK1H, SACM1L, SAFB, SAFB2, SAMD1, SAMD10, SAMD12, SAMD12-AS1, SAMD15, SAMD4A, SAMD4B, SAMD8, SAMHD1, SAMM50,
SAMSN1, SAMTOR, SANBR, SAP18, SAP30, SAPCD2, SAR1A, SAR1B, SARAF, SARS1, SART1, SART3, SASH3, SAT1, SAT2, SAV1, SAXO2, SAYSD1, SBDS, SBDSP1, SBK1, SBK2, SBNO2, SC5D, SCAF11,
SCAF4, SCAF8, SCAI, SCAMP1, SCAMP2, SCAMP3, SCAMP4, SCAND1, SCAND2P, SCAND3, SCAP, SCARB1, SCARB2, SCARF1, SCARNA13, SCARNA16, SCARNA17, SCARNA2, SCCPDH, SCD, SCFD1, SCGB1C1, SCIMP, SCLT1, SCLY,
SCMH1, SCN5A, SCNN1G, SCO1, SCO2, SCRIB, SCRN1, SCRN2, SCRN3, SCRT1, SCX, SCYL3, SDAD1, SDC1, SDC4, SDCBP, SDCCAG8, SDE2, SDF2L1, SDF4, SDHA, SDHAF1, SDHAF2, SDHAF3, SDHAF4,
SDHAP1, SDHAP2, SDHAP3, SDHC, SDHD, SDK1, SDR39U1, SDR42E1, SEC11A, SEC11C, SEC13, SEC14L1, SEC14L2, SEC14L5, SEC16A, SEC16B, SEC22A, SEC22B, SEC22C, SEC23A, SEC23B, SEC23IP, SEC24A, SEC24B, SEC24B-AS1,
SEC24D, SEC31A, SEC61A1, SEC61A2, SEC61B, SEC62, SEC63, SECISBP2, SECISBP2L, SEH1L, SEL1L, SEL1L3, SELENOF, SELENOH, SELENOI, SELENOK, SELENOO, SELENOS, SELENOT, SELENOW, SELPLG, SEMA3B, SEMA3C, SEMA3D, SEMA3G,
SEMA4A, SEMA4B, SEMA4C, SEMA4D, SEMA6A, SEMA6B, SEMA6D, SEMA7A, SENP1, SENP3, SENP3-EIF4A1, SENP5, SENP6, SENP7, SEPHS1, SEPHS2, SEPSECS, SEPT5-GP1BB, SEPTIN1, SEPTIN11, SEPTIN14P20, SEPTIN2, SEPTIN3, SEPTIN6, SEPTIN7,
SEPTIN7P2, SEPTIN7P9, SEPTIN8, SEPTIN9, SERAC1, SERBP1, SERF1A, SERF1B, SERF2, SERF2-C15ORF63, SERGEF, SERHL2, SERINC2, SERINC3, SERINC4, SERINC5, SERP1, SERPINB8, SERPINB9, SERPINE1, SERPINH1, SERPINI1, SERTAD1, SERTAD2, SERTAD3,
SERTAD4, SESN1, SESN2, SESTD1, SET, SETBP1, SETD1A, SETD1B, SETD2, SETD5, SETD6, SETD9, SETDB2, SETMAR, SETX, SEZ6, SF1, SF3A1, SF3A2, SF3A3, SF3B1, SF3B2, SF3B3, SF3B4, SF3B5,
SF3B6, SFI1, SFMBT1, SFN, SFPQ, SFR1, SFRP4, SFSWAP, SFT2D1, SFT2D2, SFT2D3, SFXN1, SFXN2, SFXN3, SFXN4, SFXN5, SGCB, SGCE, SGF29, SGMS1, SGO1, SGO2, SGPL1, SGPP1, SGPP2,
SGSH, SGSM2, SGSM3, SGTA, SGTB, SH2B1, SH2B2, SH2B3, SH2D2A, SH2D3C, SH2D4A, SH2D4B, SH2D5, SH3BGR, SH3BGRL3, SH3BP5, SH3GL1, SH3GLB1, SH3GLB2, SH3KBP1, SH3RF1, SH3RF3, SH3TC1, SH3YL1, SHANK3,
SHARPIN, SHB, SHCBP1, SHF, SHFL, SHISA2, SHISA4, SHLD1, SHLD2, SHMT1, SHOC2, SHPK, SHQ1, SHROOM1, SHTN1, SIAH1, SIAH2, SIDT2, SIGLEC14, SIGLEC5, SIGMAR1, SIK1, SIK2, SIK3, SIKE1
